GO term: GTP 3',8'-cyclase activity
Species: Gallus gallus
Database: Gene Ontology annotations
Description: Catalysis of the reaction: GTP=(8S)-3',8-cyclo-7,8-dihydroguanosine 5'-triphosphate.
Identifier: GO:0061798
Parent terms: is a carbon-carbon lyase activity
Aspect: molecular function
Evidence codes: IBA biological aspect of ancestor; IEA electronic annotation

Genes annotated directly (1):
- MOCS1 (molybdenum cofactor synthesis 1): enables, IEA; IBA
